GABRB1 (Homo sapiens): relations recorded in MSigDB transcription factor motif sets

GABRB1 has its expression controlled by EGR4; FOXA1; HSF2; NRF1; POU2F1; RELA; SMAD1; SP1; STAT3; STAT5A; TCF3; TEAD1.